Organism: Homo sapiens
Source: DoRothEA, low-confidence levels D and E
Confidence scale: A (highest, curated) to E (lowest, predicted from motifs or co-expression)

Confidence E, positive mode of regulation (491):
TACSTD2, GJB3, ABTB3, NCCRP1, KRT78, NEURL3, SOX9, PRRG2, HS3ST6, VDR, TAT, S100A2, GMDS, COL17A1, TET3, UNC5B, ELMO3, S100A16, IQANK1, EFNA5, PITX2, SPRR1B, BLNK, HSD17B2, TMPRSS4,
TRPV6, PRRG4, SH2D3A, C6orf132, CWH43, SLC5A1, TTC22, NECTIN4, P2RY2, SMIM5, PLS1, SMPDL3B, SERINC2, RAPGEFL1, LRATD1, SAMD10, TMPRSS11B, CA13, RASAL1, OVOL2, FUT3, B3GNT3, KRT17, DNAH2, SEMA4A,
GALNT5, RNF128, IGSF9, CEACAM5, WWC1, PRR15L, SPRR2D, TMEM40, DAPL1, FAT2, ESR1, GPRIN2, PLEKHS1, LGALS9C, KLK10, DSP, CAPN8, TP63, MARVELD2, DUOXA2, PIK3C2G, RORC, SYTL1, FA2H, FGFBP1,
KRT80, PRSS27, CYP3A5, CD24, S100A14, PLEKHG6, EPS8L2, RNF223, PGD, ALDH3A1, VAMP8, XDH, HOOK1, DNAH3, DEGS2, POF1B, SOSTDC1, TMC4, SLC52A1, PGLYRP3, CRYBG2, CEACAM6, MYH14, KRT5, FUT2,
SCEL, PRSS16, IRX2, CRNN, SDR16C5, CGN, PDZK1IP1, TMPRSS13, ATP13A4, STYK1, KRT15, TP53AIP1, LRRC56, KLK12, SH3RF2, TINCR, F11R, ITGB6, SACK1E, GIPR, OTOP3, MUC15, DQX1, ADGRV1, RHOV,
CALML3, KRTCAP3, GSTO2, SEMA4D, IL1RN, SCGB2A2, TMPRSS3, INAVA, CTSV, NUP62CL, CHRM1, EPCIP, KLK8, KRT13, ANXA8, ZYG11A, SERPINB5, SCNN1A, SYT12, BBOX1, SOWAHB, SERPINB13, FUT6, GJB2, AQP3,
CHST9, MST1R, AP1M2, TECR, SPACA4, ARL14, SPINT2, SACK1A, CLDN4, KRT4, ARHGAP32, GJB5, PRSS8, PAK6, SPRR2A, CYP2C18, FRMD4B, OVOL1, TRIM29, FOXQ1, GPX2, CNFN, ARHGAP27, SULT2B1, FAAH2,
COXFA4L3, VWA7, ENTPD8, GPR15LG, PALM3, MARVELD3, CXADR, LAD1, KDF1, ELF5, CXCL17, EHF, LYPD3, RNF43, TMEM125, SLC39A2, ESRP2, KCNK5, TJP3, RAET1E, RAB25, CRCT1, CDS1, TMPRSS2, IVL,
KLK6, LMO7, PLPP2, SLC44A4, CLDN7, A2ML1, RIPK4, XKRX, KCNK10, SDR42E1, RAB17, DDR1, CYP24A1, NMU, IRX5, CYP2C9, SOX21, BNIP5, IL36G, SACK1F, SERPINB11, CSTA, TXNDC17, PLCH2, EFNA3,
GBP6, GGT6, UGT1A7, SLC4A11, MYCL, ESPN, WNT7B, CBLC, PTPN3, RBBP8NL, CDCP1, C1orf116, GRHL3, PROM2, PKP1, DSC2, ANO9, TSTD1, MALL, TMPRSS11A, CRISP3, SMIM22, SPRR1A, SPINK5, CAMSAP3,
IRX4, EXPH5, KRT6A, DSG3, TGFA, CES3, EPS8L1, ATP10B, ATP4A, MAP3K9, GALNT3, CLCA4, SLC9A3, TRPV4, KRT6C, VSNL1, PRSS22, WNK4, MAPK15, TMPRSS11E, DSC3, GRB7, STAP2, THSD4, KRT23,
SPRR3, CEACAM1, ZNF185, SAMD12, PI3, CDH1, RNF39, GABRP, TTC9, STXBP2, CDH3, SPINT1, RASSF6, FXYD3, AGR2, DNAJC22, PLEK2, SERPINB3, RAET1L, ZBED2, DUOX2, UGT2B7, CCDC120, NEBL, KLK11,
NCKAP5, KRT6B, OTX1, KRT7, USP43, HSD11B2, PKP3, TFAP2C, SLC37A1, DEFB1, CARD14, ABCA13, ZNF296, EML2, EVPL, CERS3, HNF4G, C19orf33, WNT10A, ADH7, CLCA2, FHIP1A, F2RL1, CYP2J2, FAM110C,
MARK2, CKMT1B, ELAPOR1, ARHGEF16, BCL2L10, HES2, PRKCZ, FOXN1, AMN, GALNT6, LMTK3, CDC42BPG, GRHL2, PRSS3, CAPN13, TNS4, TRIM31, TTC6, ATP2C2, KLK13, MYO5B, ESRP1, HHLA2, EPHA1, RCAN3,
EPN3, PLEKHH1, NOTUM, UNC93A, LGALS7, DUOX1, SLC12A8, SLC13A2, NHLH2, EPCAM, LAMC3, SLC28A3, KRT32, LIPF, ABCC3, POU2F3, B3GNT5, MISP, CFTR, ERBB3, RHBDL2, RBM47, LIPH, MSLN, PRDX5,
TGM1, SPTSSB, ELF3, CEACAM7, LLGL2, SACK1C, KRT16, DSG2, ADGRF4, RASEF, B3GALT5, MAL2, TCF7, LRRC26, EDN2, EPHA10, CHMP4C, BCL11B, KLC3, GCNT3, SGPP2, BSPRY, NPAS1, AOC1, FERMT1,
IFNLR1, RASSF7, LARGE2, CPA4, ILDR1, CLDN8, LYPD6B, SMAGP, CHP2, DUOXA1, IRF6, GRHL1, SDC1, MAP7, LCN2, BNIPL, FAM3D, FOXA1, SACK1H, ZNF165, CKMT1A, NUAK2, LAMB4, PLAC8, PSCA,
VTCN1, SACK1B, KLK5, ST14, PLEKHA7, C1orf210, KRT14, CYP4F3, GJA3, FAM3B, CNKSR1, MUC21, PTK6, PLEKHN1, ALDH3B2, LAMB3, BICDL1, BIK, FGFR3, ERICH5, SBSN, GSTA1, BICDL2, PITX1, IGSF3,
PIGR, CAPN1, CAPNS2, TMEM45B, KLF5, RAB11FIP4, NHERF1, ATP12A, REEP6, PAQR5, LY6G6C, SYT8, ADGRF1, SUSD4, CRB3, NIPAL1, SFN, KRT19, MACC1, GPR87, GDA, CD164L2, CYP4F2, LY6D, SACK1G,
AKR1B10, ZNF750, ZBTB7C, TGM3, RHPN2, JUP, NTF4, PADI1, PADI3, RHCG, MAB21L4, TMEM184A, RAB27B, CTNND2, GJB6, TMEM238

Transcription factor: BARX2 (BARX homeobox 2)
